3-oxoacyl-[acyl-carrier-protein] reductase (NADPH) activity
Gallus gallus, Gene Ontology annotations

Catalysis of the reaction: (3R)-3-hydroxyacyl-[acyl-carrier protein] + NADP+ = 3-oxoacyl-[acyl-carrier protein] + NADPH + H+.

Identifier: GO:0004316
Synonyms: 3-oxoacyl-[acyl-carrier protein] reductase activity; 3-oxoacyl-ACP reductase activity
Parent terms: is a oxidoreductase activity, acting on the CH-OH group of donors, NAD or NADP as acceptor
Aspect: molecular function
Evidence codes: IEA electronic annotation

Genes annotated directly (1):
- FASN (fatty acid synthase): enables, IEA
